Organism: Homo sapiens
Source: Harmonizome dataset Phosphosite Textmining Biological Term Annotations
Set type: biological term
Association: protein-biological term associations by occurrence of biological term in abstracts of publications describing phosphosite on protein
Measurement: association by text-mining

Genes (42):
BCL10, MAPK8, TRAF1, RPS6KA5, RELA, H3-3A, AKT1, SRC, REL, CHUK, H3-3B, IKBKG, NFKBIE, EIF4E, NFKBIA, RPS6KB1, SGK1, PRKAA2, NKX3-2, RPS6KA1, RPS6KA3, IKBKE, TLR4, PPP2CA, MAPK1,
POLR2A, MAPK14, NFKBIB, SIRPA, IKBKB, RAF1, CTNNB1, EIF2S1, TP53, LCP2, TSC1, MAPK3, RNF7, H3C1, NFKB1, CREB1, PRKCE

Gene list: i-kappa-b-proteins
